Disease: Lesion of stomach
Species: Homo sapiens
Database: DisGeNET, all sources
UMLS: C0679408
Class: Disease or Syndrome

Score below 0.1, mostly text-mined (9):
- ANXA1 (annexin A1)
- RUNX3 (RUNX family transcription factor 3)
- CD34 (CD34 molecule)
- CXCL8 (C-X-C motif chemokine ligand 8)
- KIT (KIT proto-oncogene, receptor tyrosine kinase)
- LGALS1 (galectin 1)
- TLR4 (toll like receptor 4)
- TNF (tumor necrosis factor)
- GAL (galanin and GMAP prepropeptide)
